negative regulation of vascular associated smooth muscle cell migration
Mus musculus, Gene Ontology annotations

Any process that stops, prevents or reduces the frequency, rate or extent of vascular associated smooth muscle cell migration.

Identifier: GO:1904753
Synonyms: down regulation of vascular associated smooth muscle cell migration; down regulation of vascular smooth muscle cell migration; down-regulation of vascular associated smooth muscle cell migration; down-regulation of vascular smooth muscle cell migration; downregulation of vascular associated smooth muscle cell migration; downregulation of vascular smooth muscle cell migration
Parent terms: is a negative regulation of smooth muscle cell migration; is a regulation of vascular associated smooth muscle cell migration
Regulates: negatively regulates vascular associated smooth muscle cell migration
Aspect: biological process
Evidence codes: IDA direct assay; IEA electronic annotation; ISO sequence orthology; ISS sequence or structural similarity

Genes annotated directly (9):
- Prkg1 (protein kinase, cGMP-dependent, type I): involved in, IEA; ISO
- Gna12 (guanine nucleotide binding protein, alpha 12): acts upstream of or within, ISO PMID:29453251
- Rhoa (ras homolog family member A): acts upstream of or within, ISO PMID:29453251
- Nfe2l2 (nuclear factor, erythroid derived 2, like 2): involved in, ISO; IEA
- Adipoq (adiponectin, C1Q and collagen domain containing): involved in, ISS; IEA; ISO
- Tafa5 (TAFA chemokine like family member 5): acts upstream of or within, ISO PMID:29453251
- Myocd (myocardin): involved in, IDA PMID:23825366
- Ptpn1 (protein tyrosine phosphatase, non-receptor type 1): involved in, ISO; IEA
- Gna13 (guanine nucleotide binding protein, alpha 13): acts upstream of or within, ISO PMID:29453251

Genes annotated directly: involved in, ISO (4):
- Drd4 (dopamine receptor D4)
- Mef2c (myocyte enhancer factor 2C)
- Myh9 (myosin, heavy polypeptide 9, non-muscle)
- Tpm1 (tropomyosin 1, alpha)
